# TAL2 (TAL bHLH transcription factor 2)

Organism: Homo sapiens
Source: ChEA3 tissue library, adipose
Content: genes co-expressed with the factor in samples of this tissue

Co-expressed genes (300):
RP11-185H22.1, RP11-208C17.4, DEFB130A, RP11-1236K1.1, KRT18P44, OOSP1P2, RP11-484D4.3, TRAJ21, XXBAC-BPG637J10.3, DEFB134, RP11-379P1.4, TUBB3P2, AP000351.4, MUPP, SLC10A4, HMBS, ZGLP1, TRAJ32, OR5H8, RP1-249C1.1, RP1-96H9.5, RP11-188P8.3, RP11-756G12.1, ENPP7P6, UNC93B6,
AHSA1, AL050303.12, RP11-108M11.3, RP11-272P10.3, RAB42P1, RP4-730D4.1, RPS3AP33, SKP1P1, RP11-284B18.3, WFDC3, RP11-115N12.1, RP11-361A23.2, ALMS1P1, BP-2168N6.3, RPL23AP68, SSU72L5, RP4-612B18.1, CTA-326K9.1, AC068134.10, OR51I2, RP11-432M8.12, RP11-500M8.6, RP11-380I10.2, HMGN2P31, CFAP184,
AC096582.9, SMCO2, CTD-2287O16.3, RP11-133L14.2, RP11-517B11.6, SLC45A2, C11orf68, CALML6, BCL2L12P1, RP11-510M2.7, FOXD4, AC009237.16, HSPE1, MAGEB5, RPL29P3, RP11-574K11.27, XXBAC-BPGBPG34I8.1, AC018755.16, RPL23AP92, LA16C-17H1.3, RPS24P18, RP11-686D22.3, DYNLL1, AC005357.1, ZNF33CP,
FAM106C, LRRC15, PFDN2, RP11-156G14.6, RP4-740C4.5, RPL6P5, GML, RP11-366M4.1, RP11-145O15.2, NUDT19P3, SERP2, AK2P2, DNAJB3P, NIP7P2, CTB-180A7.8, RP11-140C5.3, RP5-1155K23.4, RP11-11L12.2, RP11-248E9.7, DEFB136, RP11-136B18.1, GDNF, RPS24P1, CFAP53, TERF1P5,
RP11-662I13.1, GALR3, CTD-2336H13.1, DEFB108C, MTAPP2, MRPL12, TMEM81, TEX46, BANF1, TIGD4, RP11-326K13.2, UCN2, TMEM89, PSMD2, THAP12P1, CEACAMP7, CATSPERQ, RP3-380C13.2, SNRPF, CH17-13I23.2, ZNF736P8Y, PDCL2P2, SDR42E1P1, PLAC8L1, PLAU,
ATIC, RP11-45H22.1, RP11-436H11.1, RP11-822E23.3, AC026185.1, RP11-686D22.7, RP11-158L12.2, CTB-56J15.1, YY2, RP11-530A18.1, RP11-268G12.2, HMGB1P16, CFL1P5, MPRIPP1, EMC6, RPL36AP13, RP11-111F5.6, SLC25A24P2, CLUHP10, ARPC5L, LCE3D, THAP10, JCHAINP1, RRH, RP11-66N11.6,
HORMAD2, TFPI2, AC112229.6, AC104843.4, RP4-669P10.19, SLC25A15P5, KRT10, RPL36AP53, EMC7, RP11-275I14.2, AC068831.11, FTH1P14, RP11-312B18.1, TRAPPC2P5, RP11-736N17.9, SLC39A7, RP11-395N6.4, RP5-961K14.1, RP5-874C20.6, BCRP4, RFPL4B, RP3-508D13.1, SERPINB2, MTCYBP27, AC007253.1,
HINT1P2, ZNF280A, MTCO2P3, AC004920.2, ACOT12, RP13-766D20.1, RP11-12L8.2, LURAP1L, EML5, MANBAL, UNGP3, MYH16, RP11-404P21.8, MRPS33P3, AP2M1, RP11-426L16.10, RP11-345I18.6, RP11-266L9.4, LLNLR-285B5.1, RP1-263J7.2, RP11-7G12.2, CNN2P12, ATP5MC2P4, RP11-50B3.1, SLC22A14,
RPS4XP4, RPS27P15, RP11-366L18.1, C9orf43, RP11-526I8.2, RP11-848D3.4, KRTAP21-2, RP11-401F2.2, RP11-168A11.4, AC114814.2, MMP10, DRAP1, RP11-226L15.1, FOXD4L1, STK25P1, CTD-2244C20.1, RP11-390G14.1, ZNF29P, RP11-548K12.8, MANF, SDSL, RP11-601I15.1, COX6CP6, RP11-129H15.1, S100A1,
ZNF239, CENPS, RPSAP44, RP11-495P10.4, RPL23AP19, EEF1E1P1, PSAT1P4, NUS1P3, SRP68P3, RP11-614F17.1, THAP8, EEF1E1, CCND3P2, RPL7AP72, AC108448.2, DPPA5, AC079767.3, ARMC12, PIGQP1, RP11-320J16.1, MMP3, AC007562.1, PKMP3, FKBP4P2, CCDC137,
RP1-313L4.4, RP11-589F4.2, TWF1P1, RP11-146F11.3, C19orf81, AC009517.2, RP11-302K17.4, IVL, CXCL6, DUXAP6, RP4-631H13.4, RP11-172C16.5, SDF2L1, SDCBP2P1, ERAL1, GOLGA8VP, SWI5, BCAR1P2, SMUG1P1, RP11-74K11.1, KB-226F1.5, SERPINA9, RP11-163O19.8, AC009303.3, LRRC17,
RP11-639E23.1, SLC25A39P2, PRELID3BP10, TOMM20P1, SCGB1D1, HMGN1P4, H2AC2P, RP11-1109M24.12, SPAG11A, RP11-57G22.1, AC104389.31, CXCL5, RP11-166B2.9, RP11-680G24.7, RP11-958N24.4, RPL39P33, RHOQP1, CH17-124M20.1, RP3-461P17.6, RPL5P15, SNRPD3, RPL23P2, XXBAC-BPG248L24.12, RAP1BP2, RP11-174E22.2
